Therapeutic Target Database, clinical trial target

Drugs by highest clinical status
Phase 3: RUBOXISTAURIN HYDROCHLORIDE (modulator); Enzastaurin (modulator)
Phase 2: LY333531 (inhibitor); Sotrastaurin acetate (inhibitor)
Phase 1: MS-553
Discontinued in Phase 2: Linetastine (inhibitor)
Terminated: LY-317644 (inhibitor); RO-320432 (inhibitor); BALANOL (inhibitor)
Investigative: O-Phosphoethanolamine (inhibitor); K00248 (inhibitor); TANNIN (inhibitor); PUNICAFOLIN (inhibitor); 3-(1H-Indol-3-yl)-4-phenylamino-pyrrole-2,5-dione (inhibitor); 4-cyclopentyliden(4-hydroxyphenyl)methylphenol (inhibitor); (-)-Cercosporamide (inhibitor); Go 6983 (inhibitor); [2,2':5',2'']Terthiophen-4-yl-methanol (inhibitor); 4-[1-(4-hydroxyphenyl)-3-methyl-1-butenyl]phenol (inhibitor); 2-(4-Hydroxy-phenyl)-3,3-diphenyl-acrylonitrile (inhibitor); [2,2':5',2'']Terthiophene-4,5''-dicarbaldehyde (inhibitor); Ro-32-0557 (inhibitor); 3-(4-Hydroxy-phenyl)-2,3-diphenyl-acrylonitrile (inhibitor); 3,3-Bis-(4-methoxy-phenyl)-2-phenyl-acrylonitrile (inhibitor); [2,2':5',2'']Terthiophene-4-carbaldehyde (inhibitor); 4-cycloheptyliden(4-hydroxyphenyl)methylphenol (inhibitor); 2,3,3-Triphenyl-acrylonitrile (inhibitor); 3,3-Bis-(4-hydroxy-phenyl)-2-phenyl-acrylonitrile (inhibitor); 4-cyclohexyliden(4-hydroxyphenyl)methylphenol (inhibitor); PROSTRATIN (inhibitor); LY-326449 (inhibitor); RO-316233 (inhibitor)

Function: Plays a key role in B-cell activation by regulating BCR-induced NF-kappa-B activation. Mediates the activation of the canonical NF-kappa-B pathway (NFKB1) by direct phosphorylation of CARD11/CARMA1 at 'Ser-559', 'Ser-644' and 'Ser-652'. Phosphorylation induces CARD11/CARMA1 association with lipid rafts and recruitment of the BCL10-MALT1 complex as well as MAP3K7/TAK1, which then activates IKK complex, resulting in nuclear translocation and activation of NFKB1. Plays a direct role in the negative feedback regulation of the BCR signaling, by down-modulating BTK function via direct phosphorylation of BTK at 'Ser-180', which results in the alteration of BTK plasma membrane localization and in turn inhibition of BTK activity. Involved in apoptosis following oxidative damage: in case of oxidative conditions, specifically phosphorylates 'Ser-36' of isoform p66Shc of SHC1, leading to mitochondrial accumulation of p66Shc, where p66Shc acts as a reactive oxygen species producer. Acts as a coactivator of androgen receptor (ANDR)-dependent transcription, by being recruited to ANDR target genes and specifically mediating phosphorylation of 'Thr-6' of histone H3 (H3T6ph), a specific tag for epigenetic transcriptional activation that prevents demethylation of histone H3 'Lys-4' (H3K4me) by LSD1/KDM1A. In insulin signaling, may function downstream of IRS1 in muscle cells and mediate insulin-dependent DNA synthesis through the RAF1-MAPK/ERK signaling cascade. May participate in the regulation of glucose transport in adipocytes by negatively modulating the insulin-stimulated translocation of the glucose transporter SLC2A4/GLUT4. Under high glucose in pancreatic beta-cells, is probably involved in the inhibition of the insulin gene transcription, via regulation of MYC expression. In endothelial cells, activation of PRKCB induces increased phosphorylation of RB1, increased VEGFA-induced cell proliferation, and inhibits PI3K/AKT-dependent nitric oxide synthase (NOS3/eNOS) regulation by insulin, which causes endothelial dysfunction. Also involved in triglyceride homeostasis. Phosphorylates ATF2 which promotes cooperation between ATF2 and JUN, activating transcription. Calcium-activated, phospholipid- and diacylglycerol (DAG)-dependent serine/threonine-protein kinase involved in various cellular processes such as regulation of the B-cell receptor (BCR) signalosome, oxidative stress-induced apoptosis, androgen receptor-dependent transcription regulation, insulin signaling and endothelial cells proliferation.
EC number: EC 2.7.11.13
Class: Kinase
Synonyms: Protein kinase C beta type; PRKCB1; PKCB; PKC-beta; PKC-B
Gene: PRKCB
Target: Protein kinase C beta (PRKCB)
